Sodium channel subunits (NAC)
Drosophila melanogaster, FlyBase gene groups

Identifier: FBgg0000585
Parent terms: subgroup of Ion channels by conductance (ICC)
Child terms with annotated genes: Pickpocket ion channels (PPK) (31); Voltage-gated sodium channel subunits (NAV) (6)

Pickpocket ion channels (PPK) (31):
Nach ppk ppk10 ppk11 ppk12 ppk13 ppk14 ppk15 ppk16 ppk17 ppk18 ppk19 ppk20 ppk21 ppk22 ppk23 ppk24 ppk25 ppk26 ppk27 ppk28 ppk29 ppk3 ppk30 ppk31
ppk5 ppk6 ppk7 ppk8 ppk9 rpk

Voltage-gated sodium channel subunits (NAV) (6):
Teh2, Teh4, Teh1, tipE, Teh3, para
